EPHA5 (EPH receptor A5)
Homo sapiens, KEA3, ARCHS4.coexp library

Content: genes co-expressed with the kinase across public RNA-seq samples

Co-expressed genes (300):
RTN3, GAP43, GNG2, ROBO1, SLC32A1, SOX11, CELF4, PREPL, PLXNA2, CNTNAP2, APC, MPPED1, ST6GAL2, MAGED4B, SATB2, CACNB4, SPTAN1, NRXN3, EFR3B, TULP4, GAD1, TCF4, MAPK10, KLF7, SHC3,
ATRNL1, AKT3, NREP, KCTD16, DYNC1I1, RUNDC3B, DPYSL3, CRMP1, XPR1, MN1, MYT1L, GNAO1, CADPS, PFN2, SEZ6, NELL2, MAGI2, GRIA1, KIF3C, SOX5, NOL4, ELMOD1, NAP1L3, GSTA4, APBA1,
GDAP1L1, RBFOX2, FRMPD4, AFF3, KIAA0408, SLITRK1, STOX2, INA, EPHA7, CLIP3, SRCIN1, MEF2C, FUT9, RUFY2, PYGO1, LRRC49, HSPA12A, DOCK3, NTM, DPP10, MARCHF6, JPH4, PLPPR4, SLC44A5, GRIA4,
ARHGAP21, RGS7BP, RUFY3, ADGRL3, ABI2, MAPK8, TTC3, FAM110B, NBEA, NEXMIF, SEPTIN3, KLHL1, PTPRR, ZNF704, PAK5, CELF3, NFIA, GABRG2, ATP9A, STMN1, CLVS2, FAXC, DAB1, ADCY1, KIF21A,
ROBO2, PBX1, DCLK2, ZNF536, DCLK1, DKK2, ANKRD36, RAB3A, GNG3, LMO3, KCTD15, CBLB, DLGAP1, DPYSL5, UNC79, ELAVL4, CRACD, SRGAP3, CHL1, ZNF608, GUCY1A2, NRXN1, SPIN1, ANK2, RTN1,
PTPRO, PNMA8A, KBTBD6, KIF21B, TMTC2, CCDC88A, TP53BP1, ANK3, SCN8A, SLC25A16, DNM3, NCAM1, DPYSL2, KIF1B, ELAVL2, GRM1, BTBD8, MAGI1, CNKSR2, FXYD6, TUBB3, NTRK3, BCL11A, MTCL3, NR2F1,
NSG1, TRIM2, RAB3C, KCNIP4, KCNT2, DNAJC6, PCLO, LANCL1, SERINC1, ATCAY, STMN2, ADD2, GDAP1, PIK3R3, TERF2IP, PPP2R2B, NSG2, GRM5, ADGRB3, ACTL6B, PTPRD, CELF5, AUTS2, RALYL, ZNF91,
CACNA1E, CDK5R1, PTBP2, RUNX1T1, DLX5, ZBTB18, SRRM4, SNAP91, ATL1, PGM2L1, SLCO5A1, CUX2, VSTM2A, NRCAM, PKIA, XKR4, ASXL3, SPAG9, FOXG1, KIAA1549L, ACVR2A, CTNND2, TUB, SCN3B, KIDINS220,
PHACTR3, PDZRN4, CACNA1G, RBFOX1, TMOD2, DOK6, MAP1B, SV2A, SSBP2, CAMSAP2, EPHA3, KIFAP3, CTNNA2, FAT3, PNMA2, RTN4, SLC4A10, STMN4, MARK1, TMEM178B, NEUROD6, SYT4, CAMKV, GRIN2B, HECW1,
MAP2, GPR12, LRRC7, TUBB2A, SCN3A, JPT1, KALRN, PLXNA4, PGAP1, MPPED2, FGF9, PGBD5, SPIRE1, PDE1A, KCNQ3, CXADR, JAKMIP2, CADM2, SOX4, DCX, KIF3A, DRAXIN, AMER2, SHTN1, POU3F3,
AKAP6, LSAMP, PAK3, FEZ1, ERC2, ST8SIA2, REEP1, NFIB, WDR47, GABBR2, NUDT3, TUBB2B, STXBP1, SYT11, TAGLN3, CLASP2, PPFIA2, CNR1, SGIP1, GABRA2, CSRNP3, UBXN2B, HOXD12, ST8SIA5, ZC2HC1A,
MAPT, CORO2B, RIMS1, ATP8A2, SCN2A, OPCML, TUBA1A, PLCB1, THSD7A, FNBP1L, TMEM35A, KAT6B, ATAT1, GRIP1, GPRIN1, DNER, CEP170, MLLT11, MEOX2, GPR137C, DLG2, GRIA3, NMNAT2, CCSER1, CLCN4
